presynaptic actin cytoskeleton organization (GO:0099140)
Mus musculus, miEAA, GO Annotations indirect mature

microRNAs (8):
mmu-miR-297a-5p, mmu-miR-335-3p, mmu-miR-466d-5p, mmu-miR-466i-5p, mmu-miR-466k, mmu-miR-466l-5p, mmu-miR-466n-5p, mmu-miR-669d-5p
